PMC3258128-supp Gkr715 nar-02838-a-2010-File008.pdf-31-PRDM15 PRDM15
Homo sapiens, Enrichr library Rummagene transcription factors

Study: PMC3258128
Set type: gene sets mined from supplementary tables of open-access papers
Resource: https://rummagene.com/

Genes (18):
PTCD3 RAI1 SEC14L1 SETD6 SS18L1 SYVN1 TEAD1 TGS1 THOC2 TM9SF4 TNPO1 TP53RK TRAK1 UBAP2 UBN1 USP33 ZCCHC8 ZEB2
